GO term: response to estradiol
Species: Gallus gallus
Database: Gene Ontology annotations
Description: Any process that results in a change in state or activity of a cell or an organism (in terms of movement, secretion, enzyme production, gene expression, etc.) as a result of stimulus by estradiol, a C18 steroid hormone hydroxylated at C3 and C17 that acts as a potent estrogen.
Identifier: GO:0032355
Synonyms: response to E2 stimulus; response to estradiol stimulus
Parent terms: is a response to lipid; is a response to oxygen-containing compound
Child terms with annotated genes: cellular response to estradiol stimulus (15)
Aspect: biological process
Evidence codes: IBA biological aspect of ancestor; IEA electronic annotation

Genes annotated directly: involved in, IEA (5):
- SOCS2 (suppressor of cytokine signaling 2)
- STAT3 (signal transducer and activator of transcription 3)
- CTNNB1 (catenin beta 1)
- FOXA1 (forkhead box A1)
- ESR1 (estrogen receptor 1)

Genes annotated directly: involved in, IBA (4):
- VTG3 (vitellogenin 3)
- CYP19A1 (cytochrome P450 family 19 subfamily A member 1)
- VTG1 (vitellogenin 1)
- VTG2 (vitellogenin 2)

Further genes annotated to more specific terms (14):
NCOA3, GPER1, MYOD1, NRIP1, EGFR, SFRP1, ZNF703, POU4F1, FAM210B, LCOR, ESR2, CRHBP, MYOG, RAMP3
